ELOF1 (Homo sapiens): relations recorded in curated interaction databases

ELOF1 interacts with ATP5F1C (IntAct/BioGRID/HPRD) [PMID 16169070]; AURKA (IntAct/BioGRID) [PMID 26496610]; BICD2 (BioGRID) [PMID 35831314]; C5orf22 (IntAct/BioGRID/HPRD) [PMID 16189514, 32296183]; CDC73 (BioGRID) [PMID 34108663]; CHMP6 (IntAct/BioGRID/HPRD) [PMID 16730941]; CTR9 (BioGRID) [PMID 34108663]; JUN (HPRD) [PMID 15867431]; KDM1A (IntAct/BioGRID) [PMID 23455924]; LEO1 (BioGRID) [PMID 34108663]; MAPK6 (IntAct/BioGRID) [PMID 21900206]; POLR2A (BioGRID) [PMID 34108663]; POLR2B (BioGRID) [PMID 34108663]; POLR2C (BioGRID) [PMID 34108663]; POLR2D (BioGRID) [PMID 34108663]; POLR2E (BioGRID) [PMID 34108663]; POLR2G (BioGRID) [PMID 34108663]; POLR2H (BioGRID) [PMID 34108663]; POLR2J (BioGRID) [PMID 34108663]; POLR2L (BioGRID) [PMID 34108663]; SMURF1 (BioGRID) [PMID 20804422]; SNX27 (BioGRID) [PMID 34315543]; SUPT16H (BioGRID) [PMID 34108663]; SUPT5H (BioGRID) [PMID 34108663]; SUPT6H (BioGRID) [PMID 34108663].
ELOF1 interacts with SUV39H1 (IntAct/BioGRID) [PMID 23455924]; ZRANB1 (BioGRID) [PMID 35944360].